GO term: 3-beta-hydroxy-Delta5-steroid dehydrogenase (NAD+) activity
Species: Homo sapiens
Database: Gene Ontology annotations
Description: Catalysis of the reaction: a 3-beta-hydroxy-Delta(5)-steroid + NAD+ = a 3-oxo-Delta(5)-steroid + NADH + H+. Also acts on on 3-beta-hydroxypregn-5-en-20-one to form progesterone.
Identifier: GO:0003854
Synonyms: 3-beta-hydroxy-D5-steroid dehydrogenase activity
Parent terms: is a steroid dehydrogenase activity, acting on the CH-OH group of donors, NAD or NADP as acceptor
Aspect: molecular function
Evidence codes: IDA direct assay; IEA electronic annotation; IMP mutant phenotype; ISS sequence or structural similarity; NAS non-traceable author statement; TAS traceable author statement

Genes annotated directly (4):
- NSDHL (NAD(P) dependent 3-beta-hydroxysteroid dehydrogenase NSDHL): enables, TAS PMID:10710235
- HSD3B7 (hydroxy-delta-5-steroid dehydrogenase, 3 beta- and steroid delta-isomerase 7): enables, NAS PMID:11067870; TAS
- HSD3B1 (hydroxy-delta-5-steroid dehydrogenase, 3 beta- and steroid delta-isomerase 1): enables, TAS PMID:1401999; IEA; ISS PMID:1944309
- HSD3B2 (hydroxy-delta-5-steroid dehydrogenase, 3 beta- and steroid delta-isomerase 2): enables, IDA PMID:1944309; IMP PMID:25322271; IEA
